Organism: Danio rerio
Source: ZFIN single-gene phenotypes, by affected structure or process
Aspect: biological process

Genes whose perturbation gives this phenotype (31):
- plcg1 (phospholipase C, gamma 1): (disrupted) plcg1<hi2335Tg/hi2335Tg> ZDB-PUB-090407-3
- etv5a (ETS variant transcription factor 5a): (disrupted) TU + MO5-etv5a + MO5-tp53 ZDB-PUB-131112-9; (disrupted) TU + MO6-etv5a ZDB-PUB-131112-9; (disrupted) TU + MO5-etv5a ZDB-PUB-131112-9
- mib1 (MIB E3 ubiquitin protein ligase 1): (disrupted) mib1<hi904Tg/hi904Tg> ZDB-PUB-090407-3
- gata2b (GATA binding protein 2b): (process quality) WT + MO1-gata2b ZDB-PUB-150312-5
- dld (deltaD): (disrupted) WT + MO2-dld ZDB-PUB-110613-31
- aggf1 (angiogenic factor with G-patch and FHA domains 1): (process quality) AB + MO1-aggf1 ZDB-PUB-140113-10
- f2r (coagulation factor II thrombin receptor): (increased occurrence) WT + MO1-f2r ZDB-PUB-120424-23; (increased occurrence) WT + MO2-f2r ZDB-PUB-120424-23
- wnt16 (wingless-type MMTV integration site family, member 16): (disrupted) WT + MO1-wnt16 + MO2-wnt16 ZDB-PUB-110613-31
- tbx16 (T-box transcription factor 16): (disrupted) tbx16<hi3714Tg/hi3714Tg> ZDB-PUB-090407-3
- ap2a1 (adaptor related protein complex 2 subunit alpha 1): (disrupted) WT + MO2-ap2a1 ZDB-PUB-161101-6
- fgfr3 (fibroblast growth factor receptor 3): (decreased occurrence) AB + MO2-fgfr3 ZDB-PUB-170214-263
- hdac1 (histone deacetylase 1): (disrupted) hdac1<hi1618Tg/hi1618Tg> ZDB-PUB-090407-3
- ak2 (adenylate kinase 2): (decreased process quality) EKW + MO1-ak2 + MO2-ak2 ZDB-PUB-150708-3; (decreased process quality) ak2<hg14/hg14> ZDB-PUB-150708-3; (decreased process quality) la2Tg + MO1-ak2 ZDB-PUB-150708-3; 5 more
- prdm16 (PR domain containing 16): (disrupted) WT + MO2-prdm16 ZDB-PUB-161101-6
- ezh2 (enhancer of zeste 2 polycomb repressive complex 2 subunit): (decreased occurrence) ezh2<sa1199/sa1199>; hkz04tTg ZDB-PUB-180223-19; (decreased occurrence) ezh2<sa1199/sa1199> ZDB-PUB-180223-19
- notch3 (notch receptor 3): (process quality) AB + MO6-notch3 ZDB-PUB-140919-8
- wdr43 (WD repeat domain 43): (disrupted) wdr43<hi821aTg/hi821aTg> ZDB-PUB-090407-3
- mir142a (microRNA 142a): (disrupted) AB + MO1-mir142a ZDB-PUB-131121-28
- jag2b (jagged canonical Notch ligand 2b): (decreased process quality) AB + CRISPR3-jag2b + CRISPR4-jag2b + CRISPR5-jag2b + CRISPR6-jag2b ZDB-PUB-220408-7
- cdca7a (cell division cycle associated 7a): (decreased occurrence) WT + MO2-cdca7a ZDB-PUB-141112-4; (decreased occurrence) hu5333Tg; la2Tg + MO2-cdca7a ZDB-PUB-141112-4
- sf3a3 (splicing factor 3a, subunit 3): (disrupted) sf3a3<hi1950Tg/hi1950Tg> ZDB-PUB-090407-3
- hal (histidine ammonia-lyase): (disrupted) WT + MO1-hal ZDB-PUB-161101-6
- mettl22 (methyltransferase 22, Kin17 lysine): (disrupted) WT + MO1-mettl22 ZDB-PUB-161101-6
- npas4l (neuronal PAS domain protein 4 like): (disrupted) npas4l<s5/s5> ZDB-PUB-140416-4
- fgfr2 (fibroblast growth factor receptor 2): (decreased occurrence) AB + MO1-fgfr2 ZDB-PUB-170214-263
- lrsam1 (leucine rich repeat and sterile alpha motif containing 1): (disrupted) WT + MO3-lrsam1 ZDB-PUB-161101-6
- snrnp70 (small nuclear ribonucleoprotein 70 (U1)): (disrupted) snrnp70<hi3018aTg/hi3018aTg> ZDB-PUB-090407-3
- dlc (deltaC): (disrupted) dlc<tit446/tit446> ZDB-PUB-110613-31
- nop14 (NOP14 nucleolar protein homolog (yeast)): (disrupted) nop14<hi63Tg/hi63Tg> ZDB-PUB-090407-3
- rps29 (ribosomal protein S29): (disrupted) rps29<hi2903Tg/hi2903Tg> ZDB-PUB-090407-3
- supt5h (SPT5 homolog, DSIF elongation factor subunit): (decreased occurrence) supt5h<m806/m806> ZDB-PUB-160816-12; (decreased occurrence) supt5h<m806/m806>; la2Tg; la401Tg ZDB-PUB-160816-12

Phenotype: hematopoietic stem cell differentiation
The process in which a relatively unspecialized cell acquires specialized features of a hematopoietic stem cell. A stem cell is a cell that retains the ability to divide and proliferate throughout life to provide progenitor cells that can differentiate into specialized cells.
Identifier: GO:0060218
Synonyms: haematopoietic stem cell differentiation; haemopoietic stem cell differentiation; hemopoietic stem cell differentiation
Parent terms: is a hematopoietic progenitor cell differentiation; is a stem cell differentiation
